lymphocyte homeostasis (GO:0002260)
Homo sapiens, miEAA, GO Annotations indirect mature

microRNAs (73):
hsa-miR-6749-5p, hsa-miR-2861, hsa-miR-935, hsa-miR-6081, hsa-miR-4534, hsa-miR-431-5p, hsa-miR-6513-5p, hsa-miR-32-3p, hsa-miR-6077, hsa-miR-30b-5p, hsa-miR-4777-3p, hsa-miR-106b-5p, hsa-miR-200c-3p, hsa-miR-544b, hsa-miR-5089-5p, hsa-miR-20b-5p, hsa-miR-1306-5p, hsa-miR-6869-5p, hsa-miR-519d-3p, hsa-miR-4682, hsa-miR-6890-3p, hsa-miR-23a-5p, hsa-miR-3145-3p, hsa-miR-642a-5p, hsa-miR-769-3p,
hsa-miR-1470, hsa-miR-4324, hsa-miR-141-3p, hsa-miR-23b-5p, hsa-miR-449b-3p, hsa-miR-526b-5p, hsa-miR-1304-3p, hsa-miR-3655, hsa-miR-4284, hsa-miR-200a-3p, hsa-miR-660-3p, hsa-miR-7-5p, hsa-miR-1307-3p, hsa-miR-6729-3p, hsa-miR-642b-5p, hsa-miR-4638-5p, hsa-miR-599, hsa-miR-4711-5p, hsa-miR-6728-5p, hsa-miR-324-5p, hsa-miR-20a-5p, hsa-miR-329-3p, hsa-miR-4667-3p, hsa-miR-320a-3p, hsa-miR-8485,
hsa-miR-93-5p, hsa-miR-744-5p, hsa-miR-3614-5p, hsa-miR-429, hsa-miR-6741-3p, hsa-miR-450b-3p, hsa-miR-9-5p, hsa-miR-6079, hsa-miR-3662, hsa-miR-4772-3p, hsa-miR-218-5p, hsa-miR-1200, hsa-miR-17-5p, hsa-miR-610, hsa-miR-8064, hsa-miR-3134, hsa-miR-602, hsa-miR-4662a-5p, hsa-miR-362-3p, hsa-miR-8082, hsa-miR-6767-3p, hsa-miR-200b-3p, hsa-miR-92a-3p
